microRNA set: carotene catabolic process (GO:0016121)
Species: Mus musculus
Database: miEAA, GO Annotations indirect mature

microRNAs (5):
- mmu-miR-204-5p
- mmu-miR-211-5p
- mmu-miR-343
- mmu-miR-3473c
- mmu-miR-712-5p
